Set: ENPP3
Species: Homo sapiens
Database: Harmonizome dataset Pathway Commons Protein-Protein Interactions
Description: ectonucleotide pyrophosphatase/phosphodiesterase 3. The protein encoded by this gene belongs to a series of ectoenzymes that are involved in hydrolysis of extracellular nucleotides. These ectoenzymes possess ATPase and ATP pyrophosphatase activities and are type II transmembrane proteins. Expression of the related rat mRNA has been found in a subset of immature glial cells and in the alimentary tract. The corresponding rat protein has been detected in the pancreas, small intestine, colon, and liver. The human mRNA is expressed in glioma cells, prostate, and uterus. Expression of the human protein has been detected in uterus, basophils, and mast cells. [provided by RefSeq, Jul 2008] (NCBI Entrez Gene Database, 5169)
Link: http://www.ncbi.nlm.nih.gov/gene/5169
Set type: interacting protein
Association: protein-protein associations from low-throughput or high-throughput protein-protein interaction data
Measurement: association by data aggregation

Genes (1):
- FBXO6 (F-box protein 6)
